Relations of Homo sapiens OTOS in MSigDB transcription factor motif sets, through Pathway Commons

OTOS has its expression controlled by DDIT3; POU2F1; TCF3.